Organism: Drosophila melanogaster
Source: Gene Ontology annotations
Aspect: biological process
Evidence codes: IEA electronic annotation

Genes annotated directly (1):
- CG14721 (uncharacterized protein): involved in, IEA

GO term: thiamine metabolic process
The chemical reactions and pathways involving thiamine (vitamin B1), a water soluble vitamin present in fresh vegetables and meats, especially liver.
Identifier: GO:0006772
Synonyms: thiamin metabolic process; thiamin metabolism; thiamine metabolism; vitamin B1 metabolic process; vitamin B1 metabolism
Parent terms: is a primary alcohol metabolic process; is a thiamine-containing compound metabolic process
Child terms with annotated genes: thiamine biosynthetic process (1)
